Organism: Mus musculus
Source: MSigDB 2026.2.Mm, Mammalian Phenotype Ontology

Members (5):
Dll1, Meis1, Adtrp, Wasf2, Unc5b

Gene set: MP_ABNORMAL_CAPILLARY_BRANCHING_PATTERN
any changes in the placement, morphology or number of divisions of the capillaries
Exact source: MP:0020327
